# COMPOSITE IMMUNOGLOBULIN TRAIT (IGA/IGG)

Organism: Homo sapiens
Source: Enrichr library GWAS Catalog 2025
Set type: genes mapped to variants associated with a trait
Resource: https://www.ebi.ac.uk/gwas

Genes (9):
- ATP1A4 (ATPase Na+/K+ transporting subunit alpha 4)
- HVCN1 (hydrogen voltage gated channel 1)
- KLRC2 (killer cell lectin like receptor C2)
- KLRC3 (killer cell lectin like receptor C3)
- STAT3 (signal transducer and activator of transcription 3)
- TAP2 (transporter 2, ATP binding cassette subfamily B member)
- TEDC1 (tubulin epsilon and delta complex 1)
- TNFSF8 (TNF superfamily member 8)
- UBR4 (ubiquitin protein ligase E3 component n-recognin 4)
